Organism: Mus musculus
Source: Mouse Genome Informatics, Mammalian Phenotype annotations of single-gene genotypes

Genes whose perturbation gives this phenotype (4):
- Cyp1b1 (cytochrome P450, family 1, subfamily b, polypeptide 1): Cyp1b1<tm1Gonz>/Cyp1b1<tm1Gonz> PMID:12624268
- Foxc1 (forkhead box C1): Foxc1<tm1Blh>/Foxc1<+> PMID:10767326; Foxc1<ch>/Foxc1<+> PMID:10767326
- Foxc2 (forkhead box C2): Foxc2<tm1Blh>/Foxc2<+> PMID:10767326
- Trpv4 (transient receptor potential cation channel, subfamily V, member 4): Trpv4<tm1Rck>/Trpv4<tm1Rck> PMID:25143588

Further genes annotated to more specific terms (6):
- Sh3pxd2b (SH3 and PX domains 2B)
- Lgr4 (leucine-rich repeat-containing G protein-coupled receptor 4)
- Bmp4 (bone morphogenetic protein 4)
- Prss56 (serine protease 56)
- Foxe3 (forkhead box E3)
- Foxf2 (forkhead box F2)

Phenotype: abnormal trabecular meshwork morphology
any structural anomaly in the pore-like structure surrounding the entire circumference of the anterior chamber through which aqueous humor circulates
Identifier: MP:0005203
Parent terms: is a abnormal iridocorneal angle
Child terms with annotated genes: hypoplastic trabecular meshwork (6); absent trabecular meshwork (3); abnormal line of Schwalbe morphology (2)
